GO term: regulation of progesterone biosynthetic process
Species: Macaca mulatta
Database: Gene Ontology annotations
Description: Any process that modulates the frequency, rate or extent of progesterone biosynthetic process.
Identifier: GO:2000182
Synonyms: regulation of progesterone anabolism; regulation of progesterone biosynthesis; regulation of progesterone formation; regulation of progesterone synthesis
Parent terms: is a regulation of ketone biosynthetic process; is a regulation of hormone biosynthetic process; is a regulation of steroid biosynthetic process
Regulates: regulates progesterone biosynthetic process
Aspect: biological process
Evidence codes: IEA electronic annotation

Genes annotated directly (2):
- DGKQ (diacylglycerol kinase theta): involved in, IEA
- EGR1 (early growth response 1): involved in, IEA
